Organism: Homo sapiens
Source: miEAA, GO Annotations indirect mature

microRNAs (167):
hsa-miR-6856-5p hsa-miR-4269 hsa-miR-8059 hsa-miR-708-5p hsa-miR-676-5p hsa-miR-4664-3p hsa-miR-625-5p hsa-miR-4646-5p hsa-miR-376b-3p hsa-miR-4270 hsa-miR-4673 hsa-miR-2117 hsa-miR-6729-3p hsa-miR-4722-5p hsa-miR-4680-5p hsa-miR-4537 hsa-miR-28-5p hsa-miR-1226-5p hsa-miR-4723-5p hsa-miR-6797-5p hsa-miR-6754-5p hsa-miR-4642 hsa-miR-6749-3p hsa-miR-6512-3p hsa-miR-6500-3p
hsa-miR-3616-3p hsa-miR-204-3p hsa-miR-4649-3p hsa-miR-1271-5p hsa-miR-4258 hsa-miR-6799-5p hsa-miR-34b-3p hsa-miR-5196-5p hsa-miR-6808-5p hsa-miR-485-5p hsa-miR-940 hsa-miR-4665-5p hsa-miR-1827 hsa-miR-4257 hsa-miR-3976 hsa-miR-4525 hsa-miR-3664-3p hsa-miR-6715b-5p hsa-let-7e-5p hsa-miR-4458 hsa-miR-335-5p hsa-let-7g-5p hsa-miR-6834-5p hsa-miR-505-3p hsa-miR-372-5p
hsa-miR-4478 hsa-miR-3065-5p hsa-miR-6515-5p hsa-miR-371b-5p hsa-miR-6822-5p hsa-miR-6730-5p hsa-miR-4755-3p hsa-miR-4687-5p hsa-miR-421 hsa-miR-6893-5p hsa-miR-4497 hsa-miR-7160-5p hsa-miR-6784-5p hsa-let-7f-5p hsa-miR-6734-5p hsa-let-7d-5p hsa-miR-6077 hsa-miR-4518 hsa-miR-214-5p hsa-miR-6758-5p hsa-miR-373-5p hsa-miR-6866-5p hsa-miR-6804-5p hsa-miR-6732-5p hsa-let-7a-5p
hsa-miR-4443 hsa-miR-4286 hsa-miR-326 hsa-miR-125a-3p hsa-miR-5698 hsa-miR-4747-5p hsa-miR-7158-5p hsa-miR-616-5p hsa-miR-7111-5p hsa-let-7i-5p hsa-miR-5093 hsa-miR-2116-3p hsa-miR-6764-3p hsa-miR-1233-3p hsa-miR-3613-3p hsa-miR-1180-3p hsa-miR-1236-3p hsa-miR-877-3p hsa-miR-5699-3p hsa-miR-6884-5p hsa-miR-4500 hsa-miR-377-5p hsa-miR-518c-5p hsa-miR-3907 hsa-miR-6086
hsa-miR-138-5p hsa-miR-6849-3p hsa-miR-7159-5p hsa-miR-6824-3p hsa-miR-8085 hsa-miR-7851-3p hsa-miR-6792-3p hsa-miR-7113-5p hsa-miR-191-5p hsa-miR-4447 hsa-miR-6873-5p hsa-miR-4685-5p hsa-miR-6828-5p hsa-miR-548q hsa-miR-5584-5p hsa-miR-2467-3p hsa-miR-1266-5p hsa-let-7c-5p hsa-miR-4471 hsa-miR-1275 hsa-miR-100-3p hsa-miR-431-3p hsa-miR-182-5p hsa-let-7b-5p hsa-miR-9500
hsa-miR-376a-3p hsa-miR-6870-5p hsa-miR-3139 hsa-miR-877-5p hsa-miR-1249-5p hsa-miR-4691-5p hsa-miR-98-5p hsa-miR-296-3p hsa-miR-371a-5p hsa-miR-4472 hsa-miR-4710 hsa-miR-490-3p hsa-miR-3614-5p hsa-miR-4768-3p hsa-miR-96-5p hsa-miR-6825-5p hsa-miR-6840-5p hsa-miR-3929 hsa-miR-508-5p hsa-miR-4421 hsa-miR-3182 hsa-miR-4487 hsa-miR-580-5p hsa-miR-4645-5p hsa-miR-4721
hsa-miR-3191-5p hsa-miR-1303 hsa-miR-766-3p hsa-miR-330-5p hsa-miR-6720-5p hsa-miR-4793-3p hsa-miR-3692-3p hsa-miR-7703 hsa-miR-6731-5p hsa-miR-6750-5p hsa-miR-6760-5p hsa-miR-7160-3p hsa-miR-5010-5p hsa-miR-4441 hsa-miR-665 hsa-miR-6837-5p hsa-miR-4523

microRNA set: cellular response to L-arginine (GO:1903577)
